Gene group: Tripartite motif family (TRIM)
Species: Homo sapiens
Database: HGNC gene groups
Description: References: PMID:11331580, PMID:28118948.
Identifier: HGNC group 59

Members (95):
- TRIM64B (tripartite motif containing 64B)
- TRIM35 (tripartite motif containing 35)
- TRIM62 (tripartite motif containing 62)
- TRIM29 (tripartite motif containing 29)
- TRIM51JP (tripartite motif-containing 51J, pseudogene)
- TRIM25 (tripartite motif containing 25)
- TRIM5 (tripartite motif containing 5)
- TRIM28 (tripartite motif containing 28)
- TRIM13 (tripartite motif containing 13)
- MID2 (midline 2)
- TRIM49D2 (tripartite motif containing 49D2)
- TRIM4 (tripartite motif containing 4)
- TRIM43 (tripartite motif containing 43)
- TRIM65 (tripartite motif containing 65)
- TRIM38 (tripartite motif containing 38)
- TRIM41 (tripartite motif containing 41)
- TRIM75 (tripartite motif containing 75)
- TRIM51HP (tripartite motif-containing 51H, pseudogene)
- TRIM60 (tripartite motif containing 60)
- TRIM51EP (tripartite motif-containing 51E, pseudogene)
- TRIM11 (tripartite motif containing 11)
- TRIM64DP (tripartite motif containing 64D, pseudogene)
- TRIM49 (tripartite motif containing 49)
- TRIM53CP (tripartite motif containing 53C, pseudogene)
- TRIM66 (tripartite motif containing 66)
- TRIM52 (tripartite motif containing 52)
- TRIM9 (tripartite motif containing 9)
- TRIM45 (tripartite motif containing 45)
- TRIM16 (tripartite motif containing 16)
- TRIM49B (tripartite motif containing 49B)
- TRIM34 (tripartite motif containing 34)
- TRIM15 (tripartite motif containing 15)
- MID1 (midline 1)
- TRIM27 (tripartite motif containing 27)
- TRIM51FP (tripartite motif-containing 51F, pseudogene)
- TRIM51G (tripartite motif-containing 51G)
- TRIM6 (tripartite motif containing 6)
- TRIM59 (tripartite motif containing 59)
- TRIM55 (tripartite motif containing 55)
- TRIM32 (tripartite motif containing 32)
- TRIM14 (tripartite motif containing 14)
- TRIM48 (tripartite motif containing 48)
- TRIM58 (tripartite motif containing 58)
- TRIM64FP (tripartite motif containing 64F, pseudogene)
- TRIM31 (tripartite motif containing 31)
- TRIM54 (tripartite motif containing 54)
- TRIM39 (tripartite motif containing 39)
- CMYA5 (cardiomyopathy associated 5)
- TRIM64C (tripartite motif containing 64C)
- TRIM43B (tripartite motif containing 43B)
- TRIM2 (tripartite motif containing 2)
- TRIM67 (tripartite motif containing 67)
- TRIM56 (tripartite motif containing 56)
- TRIM74 (tripartite motif containing 74)
- TRIM72 (tripartite motif containing 72)
- TRIM21 (tripartite motif containing 21)
- TRIM3 (tripartite motif containing 3)
- TRIM17 (tripartite motif containing 17)
- TRIM51DP (tripartite motif-containing 51D, pseudogene)
- TRIM51CP (tripartite motif-containing 51C, pseudogene)
- TRIM7 (tripartite motif containing 7)
- TRIM64EP (tripartite motif containing 64E, pseudogene)
- MEFV (MEFV innate immunity regulator, pyrin)
- TRIM50 (tripartite motif containing 50)
- TRIM64 (tripartite motif containing 64)
- TRIM33 (tripartite motif containing 33)
- TRIM49D1 (tripartite motif containing 49D1)
- TRIM53AP (tripartite motif containing 53A, pseudogene)
- TRIM42 (tripartite motif containing 42)
- TRIM53BP (tripartite motif containing 53B, pseudogene)
- TRIM10 (tripartite motif containing 10)
- TRIM24 (tripartite motif containing 24)
- TRIM26 (tripartite motif containing 26)
- TRIM26BP (tripartite motif containing 26B, pseudogene)
- TRIM61 (tripartite motif containing 61)
- PML (PML nuclear body scaffold)
- TRIM46 (tripartite motif containing 46)
- TRIM69 (tripartite motif containing 69)
- TRIM23 (tripartite motif containing 23)
- TRIM22 (tripartite motif containing 22)
- TRIM36 (tripartite motif containing 36)
- TRIM51BP (tripartite motif-containing 51B, pseudogene)
- TRIM73 (tripartite motif containing 73)
- TRIM51 (tripartite motif-containing 51)
- TRIM68 (tripartite motif containing 68)
- TRIM44 (TRIM family member 44)
- TRIM77 (tripartite motif containing 77)
- TRIM63 (tripartite motif containing 63)
- TRIM40 (tripartite motif containing 40)
- TRIM43CP (tripartite motif containing 43C, pseudogene)
- TRIM49C (tripartite motif containing 49C)
- TRIM37 (tripartite motif containing 37)
- TRIM8 (tripartite motif containing 8)
- TRIM47 (tripartite motif containing 47)
- TRIM71 (tripartite motif containing 71)
